Set: KARPAS 1718
Species: Homo sapiens
Database: Enrichr library DepMap CRISPR GeneDependency CellLines 2023
Set type: genes whose CRISPR knockout reduces the fitness of a cancer cell line
Resource: https://depmap.org/

Genes (583):
AAAS, ABHD17A, ACD, ACTR5, ADM5, ADNP, ADSS2, AGPAT1, AIFM1, AK2, AKR1B15, ALDH18A1, ALG5, ALG8, ALG9, AMY2A, ANKRD11, ANKRD39, APC, AQP7, ARID1A, ARID2, ASH2L, ATAD5, ATG16L2,
ATIC, ATP13A1, ATP5ME, ATP5MG, ATP5PF, ATP5PO, ATRX, ATXN10, AUP1, AXIN2, BACH2, BAP1, BARD1, BAZ1B, BCL10, BCL2, BCOR, BCS1L, BET1, BLM, BLNK, BRCA2, BRD2, BTAF1, BTK,
C1orf122, C2orf68, C8orf33, C9orf78, CA5A, CAB39, CABIN1, CAD, CAND1, CANX, CARD11, CARM1, CARS2, CASC3, CBFB, CBLL1, CCDC12, CCDC137, CCDC51, CCNC, CD19, CD79A, CD79B, CDC42SE1, CDCA3,
CDIN1, CDK13, CDK5RAP3, CDS2, CEP120, CEP131, CEP350, CEP43, CEP55, CERS2, CHD8, CHRNG, CHTOP, CITED2, CITED4, CLK2, CMAS, CMC1, CMIP, CNKSR1, CNOT11, CNOT9, COA5, COA6, COA7,
COASY, COG2, COP1, COQ2, COX10, COX4I1, COX6B1, COX6C, CPAMD8, CROCC, CRYGD, CSDE1, CSK, CSPG4, CTC1, CTDNEP1, CTNNBIP1, CTSS, CWC25, CWF19L1, CYB561, CYC1, DAXX, DAZAP1, DCAF15,
DDA1, DDI2, DERL1, DERL2, DET1, DHODH, DHX30, DHX35, DICER1, DIDO1, DIS3L, DLD, DLST, DNAJB11, DNLZ, DOCK6, DOLK, DOT1L, DPM1, DPM2, DPM3, DPY30, DRAP1, DROSHA, DUXA,
DYRK1A, E2F1, E2F3, EBF1, EDF1, EED, EEF1D, EEFSEC, EFR3A, EHMT2, EIF4E2, EIF4H, EIF5B, ELAVL1, ELOA, ELOF1, EMC1, EMC4, EP300, EPC1, ESCO2, ETS1, FAF2, FAM168A, FAM204A,
FAM222B, FAM50A, FARS2, FASTKD5, FBLIM1, FBXL6, FBXO11, FDFT1, FDX1, FH, FIS1, FLCN, FNIP1, FOXD4L5, FOXK1, FOXO1, FPGS, G6PD, GADD45GIP1, GANAB, GART, GATB, GCLC, GCLM, GCN1,
GFM1, GLI4, GLRX5, GLS, GNE, GNG5, GOLGA6B, GSS, GTSE1, H2AC21, H2AC7, H2AC8, H3C11, HARS2, HDAC1, HEXIM1, HNRNPA0, HNRNPA1, HNRNPA2B1, HNRNPR, HOXA13, HSD17B10, HUS1, ID3, IDH3A,
IKBKB, IKBKG, IL9R, IMMT, IMPDH2, INS, INTS10, INTS13, INTS14, IPMK, IPPK, IRF2, IRF4, ISCA1, IST1, IWS1, JAZF1, KAT2A, KCNJ9, KEAP1, KHDRBS1, KLHL11, KLHL6, KMT2D, KMT5B,
KNTC1, KPNA2, KRAS, KRTAP10-1, KRTAP9-6, LAMTOR1, LAMTOR4, LARS2, LDLRAP1, LENG8, LIAS, LRP8, LRPAP1, LRRC37A3, LSM12, LTBP3, MACROH2A1, MAEA, MAGT1, MAPKAP1, MARCHF5, MBD2, MBNL1, MBTD1, MCMBP,
MCPH1, MED10, MED15, MED19, MED23, MED24, MED7, MEF2D, MEMO1, MEN1, METTL1, METTL17, MICOS13, MMGT1, MORF4L1, MRE11, MRPL11, MRPL12, MRPL14, MRPL15, MRPL16, MRPL19, MRPL23, MRPL24, MRPL28,
MRPL3, MRPL40, MRPL44, MRPL46, MRPL47, MRPL48, MRPL54, MRPL58, MRPS17, MRPS2, MRPS25, MRPS28, MRPS30, MRPS35, MRPS6, MRPS7, MRPS9, MSL1, MT2A, MTF1, MTHFD1, MTHFD2, MYB, MYBL2, MYCBPAP,
MYDGF, NAA30, NAA35, NAMPT, NANS, NARS2, NCK1, NDE1, NDUFA9, NDUFS2, NDUFV1, NFKB1, NFRKB, NGLY1, NMNAT1, NSMCE1, NUDT16L1, NUP188, NUP37, NUP58, OR1D5, OR1E2, OR4C46, OR4K1, OR4K15,
ORC2, ORC3, OST4, PACS1, PAGR1, PAPOLA, PARS2, PAX5, PAXIP1, PDCL3, PDSS1, PFAS, PGBDF, PGM3, PHF12, PHF23, PIK3AP1, PIK3CD, PIK3R1, PLCG2, PMM2, POGZ, POLR3D, POM121, POT1,
POU2AF1, PPA2, PPCS, PPP3R1, PPP6C, PQBP1, PRCC, PRDM10, PRDX6, PRKAR1A, PRKCB, PRPF39, PRR22, PRRC2A, PRRC2C, PSTK, PTEN, PTP4A1, PTP4A2, PYCR2, PYCR3, QRSL1, RAB6A, RAB7A, RAC3,
RANBP1, RARS2, RASA4, RBM12, RBM15, RBM33, RBSN, RCC1L, RCOR1, REL, RELA, RER1, REV3L, REXO2, RFK, RGPD4, RHOA, RHOH, RICTOR, RILP, RLF, RNASEH2A, RNASEH2C, RNF168, RNF31,
RNF40, RRAGA, RTTN, RUNX1, SAFB, SAP130, SCAF1, SDHA, SDHAF1, SDHB, SEC62, SEPHS2, SEPSECS, SETD1B, SETD2, SHISA5, SHLD2, SHOC2, SIK3, SINHCAF, SKIC2, SKIC3, SLC20A1, SLC25A51, SLC31A1,
SLC35A1, SLC3A2, SLC4A7, SLC7A1, SLC7A11, SLC7A5, SMARCA4, SMG8, SMS, SNRNP48, SP2, SREK1, SSBP1, SSH2, SSR2, ST3GAL1, STAG2, STARD7, STK11, STN1, STRIP1, STT3B, SUPT20H, SUPT3H, SUPT7L,
SUZ12, SYK, SYNCRIP, SYT5, TACC3, TADA1, TADA2B, TADA3, TAF13, TAF5L, TAF6L, TAFAZZIN, TCERG1, TCF4, TECR, TEDC1, TEDC2, TEFM, TEN1, TERF2IP, THRAP3, TKT, TMEM127, TMEM201, TMEM230,
TMEM276, TMEM41B, TMSB10, TMX2, TNPO1, TOMM6, TOR2A, TOX4, TPRKB, TRIM28, TRIM33, TRIM46, TRIP13, TRMT10C, TRMT6, TROAP, TRPV4, TRUB2, TSC1, TSC2, TSC22D2, TSPYL1, TTC7A, TUBD1, TUBE1,
TUFM, TWNK, TXNRD1, UAP1, UBALD2, UBE2G2, UBE2H, UBE2Q1, UCN, UMPS, UNC50, UQCRQ, UROS, USB1, USE1, USP17L13, USP18, USP32, USP48, VDAC2, VMA21, VPS52, VPS53, VPS54, VTI1B,
WAC, WAPL, WARS2, WDR20, WDR26, WDR4, WDR48, WDR59, XKR7, YEATS2, YTHDF2, ZC3H3, ZCCHC7, ZEB2, ZFAT, ZFC3H1, ZFR, ZFX, ZMYM3, ZMYND8, ZNF143, ZNF217, ZNF384, ZNF479, ZNF593,
ZNF658, ZNF91, ZNHIT1, ZNRD2, ZRANB2, ZSWIM8, ZWILCH, ZZZ3
